# TG(20:0/16:0/20:3n6)

Organism: Homo sapiens
Source: Harmonizome dataset HMDB Metabolites of Enzymes
Set type: metabolite
Association: protein-metabolite associations by manual literature curation
Measurement: association by literature curation

Genes (34):
- APOA1 (apolipoprotein A1)
- CPT1A (carnitine palmitoyltransferase 1A)
- LIPC (lipase C, hepatic type)
- LIPA (lipase A, lysosomal acid type)
- DGAT2 (diacylglycerol O-acyltransferase 2)
- P4HB (prolyl 4-hydroxylase subunit beta)
- CETP (cholesteryl ester transfer protein)
- MOGAT1 (monoacylglycerol O-acyltransferase 1)
- CES1 (carboxylesterase 1)
- PNPLA3 (patatin like domain 3, 1-acylglycerol-3-phosphate O-acyltransferase)
- DGAT1 (diacylglycerol O-acyltransferase 1)
- APOA5 (apolipoprotein A5)
- CEL (carboxyl ester lipase)
- APOA4 (apolipoprotein A4)
- LPL (lipoprotein lipase)
- CPT1B (carnitine palmitoyltransferase 1B)
- APOC3 (apolipoprotein C3)
- MGLL (monoglyceride lipase)
- PLB1 (phospholipase B1)
- SLC27A1 (solute carrier family 27 member 1)
- LIPE (lipase E, hormone sensitive type)
- LIPG (lipase G, endothelial type)
- LIPF (lipase F, gastric type)
- PNLIP (pancreatic lipase)
- PNPLA4 (patatin like domain 4, phospholipase and triacylglycerol lipase)
- CD36 (CD36 molecule (CD36 blood group))
- PNLIPRP1 (pancreatic lipase related protein 1)
- MOGAT3 (monoacylglycerol O-acyltransferase 3)
- MTTP (microsomal triglyceride transfer protein)
- APOE (apolipoprotein E)
- CPT2 (carnitine palmitoyltransferase 2)
- MOGAT2 (monoacylglycerol O-acyltransferase 2)
- APOB (apolipoprotein B)
- PNLIPRP2 (pancreatic lipase related protein 2 (gene/pseudogene))

Link: http://www.hmdb.ca/metabolites/HMDB45543
